Organism: Mus musculus
Source: Mouse Genome Informatics, Mammalian Phenotype annotations of single-gene genotypes

Genes whose perturbation gives this phenotype (3):
- Dact1 (dishevelled-binding antagonist of beta-catenin 1): Dact1<tm1.1Bnrc>/Dact1<tm1.1Bnrc> PMID:19701191; Dact1<tm1Yegc>/Dact1<tm1Yegc> PMID:20145239
- Shh (sonic hedgehog signaling molecule): Shh<Dsh>/Shh<Dsh> PMID:8270769
- Wnt5a (WNT family member 5A): Wnt5a<tm1Amc>/Wnt5a<tm1Amc> PMID:10021340

Phenotype: absent external female genitalia
absence of the external feminine genital organs, collectively known as the vulva
Identifier: MP:0009211
Synonyms: absent cunnus; absent external female genital organs; absent external female genitals; absent organa genitalia feminina externa; absent vulva; missing external female genitals
Parent terms: is a abnormal external female genitalia morphology
